ESCRT II complex
Homo sapiens, Enrichr library Jensen COMPARTMENTS

Set type: proteins located in a subcellular compartment
Resource: http://compartments.jensenlab.org/

Genes (52):
AGO1 CBL CD63 CHMP1A CHMP2A CHMP2B CHMP4A CHMP4B CHMP4C CHMP5 CHMP6 CHMP7 CIB1 CIMAP2 CXCR4 DROSHA EFNA2 EGF EGFR ELL GPSM2 HGS HPSE NEDD4 NOTCH1
NPLOC4 NTN1 PEDS1 PHF20 PLEK PTPN23 RAB34 RAB7A RANBP2 RILP RNF126 SNF8 SPRY1 SPRY2 STAMBP STAU1 TRPC6 TSG101 UBE2D2 UBE2N UBE2V1 USP8 VPS25 VPS28 VPS36
VPS37C VPS4B
